U2-type post-mRNA release spliceosomal complex
Mus musculus, Gene Ontology annotations

A spliceosomal complex that is formed following the release of the spliced product from the post-spliceosomal complex and contains the excised intron and the U2, U5 and U6 snRNPs.

Identifier: GO:0071008
Synonyms: major post-mRNA release spliceosomal complex; U2/U5/U6 snRNP complex; U2/U5/U6 tri-snRNP complex
Parent terms: is a U2-type spliceosomal complex; is a post-mRNA release spliceosomal complex
Aspect: cellular component
Evidence codes: IBA biological aspect of ancestor; IEA electronic annotation; ISO sequence orthology; ISS sequence or structural similarity

Genes annotated directly (3):
- Dhx15 (DEAH-box helicase 15): colocalizes with, IEA; ISO
- Gcfc2 (GC-rich sequence DNA binding factor 2): part of, ISS; IEA; ISO
- Tfip11 (tuftelin interacting protein 11): part of, ISS; IBA; IEA; ISO
